CD79A
Homo sapiens, Harmonizome dataset Pathway Commons Protein-Protein Interactions

CD79a molecule, immunoglobulin-associated alpha. The B lymphocyte antigen receptor is a multimeric complex that includes the antigen-specific component, surface immunoglobulin (Ig). Surface Ig non-covalently associates with two other proteins, Ig-alpha and Ig-beta, which are necessary for expression and function of the B-cell antigen receptor. This gene encodes the Ig-alpha protein of the B-cell antigen component. Alternatively spliced transcript variants encoding different isoforms have been described. [provided by RefSeq, Jul 2008] (NCBI Entrez Gene Database, 973)

Link: http://www.ncbi.nlm.nih.gov/gene/973
Set type: interacting protein
Association: protein-protein associations from low-throughput or high-throughput protein-protein interaction data
Measurement: association by data aggregation

Genes (49):
AMBP BLK BLNK BTK CBL CBLB CD19 CD22 CD5 CD79B CSK DAPP1 DOK1 FANCA FCAR FN1 FYN GRB2 HCLS1 IBTK IGHM INPP5D INPPL1 ITPR1 ITPR2
ITPR3 JCHAIN LCK LYN NCK1 PAG1 PIGR PIK3AP1 PIK3CA PIK3CD PIK3R1 PLCG1 PLCG2 PTPN6 PTPRC RASA1 SH3BP5 SH3KBP1 SHC1 SOS1 SRMS SYK UBC VAV2
